# telomere maintenance via telomerase

Organism: Danio rerio
Source: ZFIN single-gene phenotypes, by affected structure or process
Aspect: biological process

The maintenance of proper telomeric length by the addition of telomeric repeats by telomerase.

Genes whose perturbation gives this phenotype (1):
- tert (telomerase reverse transcriptase): (decreased occurrence) tert<hu3430/hu3430> ZDB-PUB-130709-19; (process quality) tert<hu3430/hu3430> ZDB-PUB-130709-19; (decreased occurrence) tert<hu3430/+> ZDB-PUB-130709-19; 1 more

Identifier: GO:0007004
Synonyms: telomerase-dependent telomere maintenance
Parent terms: is a RNA-templated DNA biosynthetic process; is a telomere maintenance via telomere lengthening
